# Cerebellar Cyst

Organism: Homo sapiens
Source: Harmonizome dataset DisGeNET Gene-Phenotype Associations
Set type: phenotype
Association: gene-phenotype associations curated from genetic association studies
Measurement: genetic association by data aggregation from genome-wide association and other genetic association studies

Genes (14):
- FKRP (fukutin related protein)
- DAG1 (dystroglycan 1)
- POMGNT1 (protein O-linked mannose N-acetylglucosaminyltransferase 1 (beta 1,2-))
- FKTN (fukutin)
- LAMA1 (laminin subunit alpha 1)
- GMPPB (GDP-mannose pyrophosphorylase B)
- COL3A1 (collagen type III alpha 1 chain)
- CRPPA (CDP-L-ribitol pyrophosphorylase A)
- POMT1 (protein O-mannosyltransferase 1)
- EXOSC3 (exosome component 3)
- POMT2 (protein O-mannosyltransferase 2)
- POMK (protein O-mannose kinase)
- B3GALNT2 (beta-1,3-N-acetylgalactosaminyltransferase 2)
- CEP290 (centrosomal protein 290)

Link: https://www.disgenet.org/browser/0/1/0/C1847762
